Relations of Homo sapiens ALCAM in curated interaction databases, through Pathway Commons

ALCAM interacts with ABCB6 (BioGRID) [PMID 31536960]; ABCC1 (BioGRID) [PMID 35271311]; ACE2 (BioGRID) [PMID 37499664]; APOD (IntAct/BioGRID) [PMID 28514442, 33961781]; ARF6 (BioGRID) [PMID 34079125]; ART3 (IntAct/BioGRID) [PMID 21988832]; C11orf52 (BioGRID) [PMID 34079125]; CA9 (BioGRID) [PMID 28692057]; CANX (BioGRID) [PMID 35271311]; CD6 (IntAct/DIP/BioGRID/HPRD) [PMID 7543097, 9436462, 24945728, 26146185, 33961781]; CD81 (IntAct/BioGRID) [PMID 30024968, 32900848]; CD9 (IntAct/BioGRID) [PMID 26686862, 32801337]; CDC73 (BioGRID) [PMID 27462432]; CDKAL1 (BioGRID) [PMID 33961781]; CFTR (IntAct) [PMID 36012204]; CLEC4A (BioGRID) [PMID 33961781]; CYB5B (BioGRID) [PMID 31536960]; DIRAS3 (BioGRID) [PMID 34079125]; EGFR (IntAct/BioGRID/HPRD) [PMID 16799092]; ERGIC1 (BioGRID) [PMID 34079125]; FBXO2 (IntAct/BioGRID) [PMID 28514442, 33961781]; GJD3 (BioGRID) [PMID 34079125]; GOLGA2 (BioGRID) [PMID 33961781]; HDDC3 (BioGRID) [PMID 33961781]; HEPHL1 (IntAct/BioGRID) [PMID 30021884].
ALCAM interacts with HNF4A (BIND) [PMID 14988562]; HNRNPL (BioGRID) [PMID 28611215]; HRAS (BioGRID) [PMID 30639242]; HSPA1A (BioGRID) [PMID 32687490]; HSPA1B (BioGRID) [PMID 32687490]; HSPA7 (BioGRID) [PMID 32687490]; HSPA8 (BioGRID) [PMID 32687490]; ITGA1 (BioGRID) [PMID 32801337]; ITGA2 (BioGRID) [PMID 32801337]; KCNJ2 (IntAct) [PMID 32541000]; KCNK3 (IntAct) [PMID 36012204]; KRAS (BioGRID) [PMID 34079125]; LAMB1 (BioGRID) [PMID 35271311]; LGALS1 (IntAct/BioGRID) [PMID 24945728, 28514442, 33961781]; LGALS3 (IntAct/BioGRID) [PMID 24945728, 26186194, 28514442, 33961781]; LGALS8 (IntAct/BioGRID) [PMID 26186194, 28514442, 33961781]; LGALS9 (IntAct/BioGRID) [PMID 26186194, 28514442, 31995728, 33961781]; LGALS9B (BioGRID) [PMID 33961781]; MAPT (IntAct) [PMID 35063084]; MPL (BioGRID) [PMID 33961781]; MRPL42 (BioGRID) [PMID 33961781]; NTRK1 (BioGRID) [PMID 25921289]; OSGEP (BioGRID) [PMID 33961781]; PAQR3 (BioGRID) [PMID 33961781]; PCDH12 (IntAct/BioGRID) [PMID 28514442, 33961781].
ALCAM interacts with PDCD1LG2 (BioGRID) [PMID 33961781]; PINX1 (IntAct/BioGRID) [PMID 30021884]; RAB2A (BioGRID) [PMID 34079125]; RAB35 (BioGRID) [PMID 33961781, 34079125]; RAB5A (IntAct/BioGRID) [PMID 31980649]; RAB5C (BioGRID) [PMID 34079125]; RAB9A (BioGRID) [PMID 34079125]; RAC3 (BioGRID) [PMID 31871319]; RHOB (BioGRID) [PMID 34079125]; RNF4 (BioGRID) [PMID 29180619]; RPN2 (BioGRID) [PMID 36168628]; RYK (BioGRID) [PMID 33961781]; SH2D3C (IntAct/BioGRID) [PMID 31980649]; SOSTDC1 (BioGRID) [PMID 32801337]; STX7 (BioGRID) [PMID 34079125]; SYK (BioGRID) [PMID 35831314]; SYT6 (BioGRID) [PMID 33961781]; TGOLN2 (BioGRID) [PMID 35696571]; THAP8 (BioGRID) [PMID 33961781]; TMPRSS13 (BioGRID) [PMID 33961781]; TRIM67 (BioGRID) [PMID 36215168]; TSPAN15 (IntAct) [PMID 26686862]; TSPAN5 (IntAct) [PMID 26686862]; UBE2D4 (BioGRID) [PMID 33961781]; UPK2 (BioGRID) [PMID 33961781].
ALCAM interacts with VDAC1 (BioGRID) [PMID 31536960]; ZRANB1 (BioGRID) [PMID 35944360].